Organism: Caenorhabditis elegans
Source: WormBase anatomy annotations

Genes expressed here (33):
- C15C8.4 (Alpha-2-macroglobulin RAP C-terminal domain-containing protein): WBPaper00060815 | uncertain, WBPaper00044287
- cho-1 (High-affinity choline transporter 1): WBPaper00049020; WBPaper00060815
- dop-5 (G-protein coupled receptors family 1 profile domain-containing protein): WBPaper00050525
- exc-7 (RRM domain-containing protein): WBPaper00058767
- gakh-1 (Protein kinase domain-containing protein): WBPaper00053550
- glr-4 (GLutamate Receptor family (AMPA)): WBPaper00004567
- glr-5 (GLutamate Receptor family (AMPA)): WBPaper00004567
- lin-11 (Protein lin-11): WBPaper00050810; WBPaper00060123; WBPaper00060815 | uncertain, WBPaper00050810; WBPaper00060815
- lin-29 (C2H2-type domain-containing protein;Zinc finger transcription factor lin-29): WBPaper00055982
- magi-1 (Guanylate kinase;Membrane-associated guanylate kinase, WW and PDZ domain-containing protein 2;PDZ domain-containing protein): WBPaper00034656
- mbr-1 (Mblk-1-related factor 1): uncertain, WBPaper00026753
- ntr-2 (Nematocin receptor 2): uncertain, WBPaper00041684
- odr-2 (Homolog of Odr-2 (Two);Protein quiver;Protein sleepless): WBPaper00004498; WBPaper00060815
- oig-1 (Immunoglobulin domain-containing protein oig-1): WBPaper00060815
- pbo-5 (Proton-gated ion channel subunit pbo-5): WBPaper00031426
- pdfr-1 (Calcitonin receptor-like protein 1): WBPaper00041718
- plc-1 (1-phosphatidylinositol 4,5-bisphosphate phosphodiesterase epsilon-1;Phosphoinositide phospholipase C): WBPaper00043994
- plr-1 (putative E3 ubiquitin-protein ligase plr-1): uncertain, WBPaper00044679
- rig-5 (Ig-like domain-containing protein): uncertain, WBPaper00033047
- rig-6 (Contactin rig-6): WBPaper00033047
- riok-1 (Serine/threonine-protein kinase RIO1): WBPaper00045385
- sra-11 (Serpentine receptor class alpha-11): WBPaper00024232; WBPaper00053510
- srab-3 (Serpentine Receptor, class AB (class A-like)): WBPaper00053510
- srh-266 (Serpentine Receptor, class H): uncertain, WBPaper00053510
- syg-1 (Ig-like domain-containing protein;Synaptogenesis protein syg-1): WBPaper00033047
- top-1 (DNA topoisomerase 1): WBPaper00040927
- unc-17 (Vesicular acetylcholine transporter unc-17): WBPaper00049020
- unc-47 (Vesicular GABA transporter): WBPaper00050266
- unc-6 (Netrin unc-6): WBPaper00053702
- unc-7 (Innexin;Innexin unc-7): WBPaper00034741
- unc-8 (Degenerin unc-8): WBPaper00060815
- unc-9 (Innexin;Innexin unc-9): WBPaper00034741
- zag-1 (Zinc finger E-box-binding homeobox protein zag-1): WBPaper00055360; WBPaper00060123

Genes expressed here: WBPaper00060123 (18):
ceh-20, ceh-44, unc-62, ceh-58, ceh-41, ceh-18, ceh-21, ceh-89, ceh-48, ceh-100, ceh-38, ceh-16, ceh-30, ceh-39, ceh-74, ceh-82, vab-3, ceh-88

Structure: RIFR
Ring interneuron
Identifier: WBbt:0003934
Parent terms: is a retrovesicular ganglion neuron; is a RIF
